GGGUGGG
Homo sapiens, miEAA, miRBase Seed family mature

microRNAs (2):
- hsa-miR-6756-5p
- hsa-miR-6766-5p
